Organism: Escherichia coli K-12
Source: Gene Ontology annotations
Aspect: biological process
Evidence codes: IMP mutant phenotype

Genes annotated directly (1):
- rho (transcription termination factor Rho): involved in, IMP PMID:23251031

GO term: R-loop processing
A DNA metabolic process that results in the disassembly of R-loops. R-loops are three-stranded nucleic acid structures consisitng of an RNA:DNA heteroduplex and a looped-out non-template strand. Aberrant formation and persistence of R-loops block transcription elongation and cause DNA damage. Mechanisms that resolve R-loops are essential for genome stability.
Identifier: GO:0062176
Synonyms: R-loop disassembly
Parent terms: is a chromatin remodeling
